Organism: Schizosaccharomyces pombe
Source: PomBase single-locus phenotype annotations

Genes whose perturbation gives this phenotype (2):
- mal3 (microtubule-binding protein Mal3): mal3delta (deletion, microscopy) PMID:30463883
- alp16 (gamma tubulin complex GCP6 subunit Alp16): alp16delta (deletion, microscopy) PMID:30463883

Phenotype: decreased protein level at mitotic spindle
A cell phenotype observed in the vegetative growth phase of the life cycle in which the amount of a protein measured at or associated with the mitotic spindle is lower than normal.
Identifier: FYPO:0006885
Synonyms: decreased protein level at mitotic spindle during vegetative growth; decreased protein level in mitotic spindle; reduced protein level at mitotic spindle
Parent terms: is a abnormal mitotic spindle; is a decreased protein level during vegetative growth
